# Ductal cells, Pancreas

Organism: Homo sapiens
Source: ScType database
Tissue: Pancreas

Expressed markers (31):
- KRT19 (keratin 19)
- SERPING1 (serpin family G member 1)
- LGALS4 (galectin 4)
- TFF2 (trefoil factor 2)
- GDF15 (growth differentiation factor 15)
- ALDH1A3 (aldehyde dehydrogenase 1 family member A3)
- PERP (p53 apoptosis effector related to PMP22)
- SLPI (secretory leukocyte peptidase inhibitor)
- WFDC2 (WAP four-disulfide core domain 2)
- AMBP (alpha-1-microglobulin/bikunin precursor)
- ONECUT1 (one cut homeobox 1)
- CFB (complement factor B)
- AKR1C3 (aldo-keto reductase family 1 member C3)
- PDX1 (pancreatic and duodenal homeobox 1)
- HNF1B (HNF1 homeobox B)
- MMP7 (matrix metallopeptidase 7)
- SERPINA5 (serpin family A member 5)
- ANXA4 (annexin A4)
- SPP1 (secreted phosphoprotein 1)
- DEFB1 (defensin beta 1)
- CLDN1 (claudin 1)
- MUC1 (mucin 1, cell surface associated)
- CFTR (CF transmembrane conductance regulator)
- KRT20 (keratin 20)
- HHEX (hematopoietically expressed homeobox)
- TFF1 (trefoil factor 1)
- PDLIM3 (PDZ and LIM domain 3)
- CLDN10 (claudin 10)
- PIGR (polymeric immunoglobulin receptor)
- AQP1 (aquaporin 1 (Colton blood group))
- TSPAN8 (tetraspanin 8)
